Organism: Mus musculus
Source: Mouse Genome Informatics, Mammalian Phenotype annotations of single-gene genotypes

Genes whose perturbation gives this phenotype (53):
- Adamts10 (ADAM metallopeptidase with thrombospondin type 1 motif 10): Adamts10<em1Jku>/Adamts10<em1Jku> PMID:34424262
- Adgrf4 (adhesion G protein-coupled receptor F4): Adgrf4<tm2b(EUCOMM)Wtsi>/Adgrf4<tm2b(EUCOMM)Wtsi>
- Alg14 (asparagine-linked glycosylation 14): Alg14<tm2b(EUCOMM)Hmgu>/Alg14<+>
- App (amyloid beta precursor protein): App<tm1b(KOMP)Wtsi>/App<+>
- Ascc1 (activating signal cointegrator 1 complex subunit 1): Ascc1<em1(IMPC)Bay>/Ascc1<+>
- Awat2 (acyl-CoA wax alcohol acyltransferase 2): Awat2<tm1.2Golc>/Awat2<tm1.2Golc> PMID:32851726; Awat2<tm1.2Golc>/Y PMID:32851726
- Bace2 (beta-site APP-cleaving enzyme 2): Bace2<tm1b(EUCOMM)Wtsi>/Bace2<tm1b(EUCOMM)Wtsi>
- Bld (blind): Bld/Bld<+> PMID:5656921
- Bnc2 (basonuclin zinc finger protein 2): Bnc2<tm1b(KOMP)Wtsi>/Bnc2<+>
- Bscl2 (BSCL2 lipid droplet biogenesis associated, seipin): Bscl2<tm1b(EUCOMM)Hmgu>/Bscl2<tm1b(EUCOMM)Hmgu>
- Cdc14b (CDC14 cell division cycle 14B): Cdc14b<tm1.2Pzg>/Cdc14b<tm1.2Pzg> PMID:21262768
- Cenpt (centromere protein T): Cenpt<em1(IMPC)Bay>/Cenpt<+>
- Cldnd2 (claudin domain containing 2): Cldnd2<tm1b(EUCOMM)Hmgu>/Cldnd2<tm1b(EUCOMM)Hmgu>
- Col4a2 (collagen, type IV, alpha 2): Col4a2<ENU415>/Col4a2<+> PMID:17179069
- Foxc1 (forkhead box C1): Foxc1<hith>/Foxc1<hith> PMID:17715063; Foxc1<tm1.1Tsku>/Foxc1<tm1.1Tsku> PMID:22522965
- Frmd4b (FERM domain containing 4B): Frmd4b<tm1b(EUCOMM)Wtsi>/Frmd4b<tm1b(EUCOMM)Wtsi>
- Gas1 (growth arrest specific 1): Gas1<tm1Fan>/Gas1<tm1Fan> PMID:11456441
- Gje1 (gap junction protein, epsilon 1): Gje1<Mhdaaey12>/Gje1<+> PMID:18385072
- Hrh4 (histamine receptor H4): Hrh4<tm1b(EUCOMM)Hmgu>/Hrh4<tm1b(EUCOMM)Hmgu>
- Hyal4 (hyaluronoglucosaminidase 4): Hyal4<tm2b(EUCOMM)Wtsi>/Hyal4<tm2b(EUCOMM)Wtsi>
- Ift54 (intraflagellar transport 54): Traf3ip1<em1(IMPC)Bay>/Traf3ip1<+>
- Iqcb1 (IQ calmodulin-binding motif containing 1): Iqcb1<em1(IMPC)Bay>/Iqcb1<+>
- Kifc3 (kinesin family member C3): Kifc3<tm1b(EUCOMM)Hmgu>/Kifc3<tm1b(EUCOMM)Hmgu>
- Klf12 (Kruppel-like transcription factor 12): Klf12<tm1b(EUCOMM)Wtsi>/Klf12<+>
- Lep (leptin): Lep<tm1b(EUCOMM)Hmgu>/Lep<tm1b(EUCOMM)Hmgu>
- Mab21l1 (mab-21-like 1): Mab21l1<tm1Nao>/Mab21l1<tm1Nao> PMID:12642482
- Maf (MAF bZIP transcription factor): Maf<tm1Gsb>/Maf<tm1Gsb> PMID:10603348
- Mapkap1 (mitogen-activated protein kinase associated protein 1): Mapkap1<tm1a(EUCOMM)Wtsi>/Mapkap1<+>
- Mcph1 (microcephaly, primary autosomal recessive 1): Mcph1<tm1a(EUCOMM)Wtsi>/Mcph1<tm1a(EUCOMM)Wtsi> PMID:24652767
- Msx2 (msh homeobox 2): Msx2<tm1Rilm>/Msx2<tm1Rilm> PMID:22503753
- Myo1a (myosin IA): Myo1a<em1(IMPC)Bay>/Myo1a<em1(IMPC)Bay>
- Myrf (myelin regulatory factor): Myrf<em1(IMPC)Bay>/Myrf<+>
- Otub1 (OTU domain, ubiquitin aldehyde binding 1): Otub1<tm1b(EUCOMM)Hmgu>/Otub1<+>
- Otx1 (orthodenticle homeobox 1): Otx1<tm1Sia>/Otx1<tm1Sia> PMID:9077465
- Pde4dip (phosphodiesterase 4D interacting protein (myomegalin)): Pde4dip<tm1b(KOMP)Wtsi>/Pde4dip<+>
- Pitx3 (paired-like homeodomain transcription factor 3): Pitx3<eyl>/Pitx3<eyl> PMID:20033184
- Pnldc1 (poly(A)-specific ribonuclease (PARN)-like domain containing 1): Pnldc1<em1(IMPC)Bay>/Pnldc1<em1(IMPC)Bay>
- Poldip3 (polymerase (DNA-directed), delta interacting protein 3): Poldip3<em1(IMPC)Bay>/Poldip3<+>
- Ppfia4 (protein tyrosine phosphatase, receptor type, f polypeptide (PTPRF), interacting protein (liprin), alpha 4): Ppfia4<em1(IMPC)Bay>/Ppfia4<em1(IMPC)Bay>
- Ppp2cb (protein phosphatase 2 (formerly 2A), catalytic subunit, beta isoform): Ppp2cb<tm1b(EUCOMM)Hmgu>/Ppp2cb<+>
- Rab19 (RAB19, member RAS oncogene family): Rab19<tm1b(EUCOMM)Hmgu>/Rab19<tm1b(EUCOMM)Hmgu>
- Sec14l5 (SEC14-like lipid binding 5): Sec14l5<em1(IMPC)Bay>/Sec14l5<em1(IMPC)Bay>
- Sh3pxd2b (SH3 and PX domains 2B): Sh3pxd2b<Gt(GST_1527_E5)Lex>/Sh3pxd2b<Gt(GST_1527_E5)Lex> PMID:20137777
- Sirt6 (sirtuin 6): Sirt6<tm1Fwa>/Sirt6<tm1Fwa> PMID:28448551
- Slc30a6 (solute carrier family 30 (zinc transporter), member 6): Slc30a6<em1(IMPC)Bay>/Slc30a6<+>
- Slc30a7 (solute carrier family 30 (zinc transporter), member 7): Slc30a7<em1(IMPC)Bay>/Slc30a7<em1(IMPC)Bay>; Slc30a7<em1(IMPC)Bay>/Slc30a7<+>
- Slc4a11 (solute carrier family 4, sodium bicarbonate transporter-like, member 11): Slc4a11<tm1.1Jrcy>/Slc4a11<tm1.1Jrcy> PMID:23813972
- Spn (sialophorin): Spn<em1(IMPC)Ics>/Spn<em1(IMPC)Ics>
- Tiam1 (T cell lymphoma invasion and metastasis 1): Tiam1<tm1b(EUCOMM)Hmgu>/Tiam1<tm1b(EUCOMM)Hmgu>
- Tmem50b (transmembrane protein 50B): Tmem50b<tm1b(EUCOMM)Wtsi>/Tmem50b<tm1b(EUCOMM)Wtsi>
- Trappc2b (trafficking protein particle complex 2B): Trappc2b<tm1b(EUCOMM)Hmgu>/Trappc2b<tm1b(EUCOMM)Hmgu>
- Ube3b (ubiquitin protein ligase E3B): Ube3b<em1(IMPC)Bay>/Ube3b<+>
- Zeb1 (zinc finger E-box binding homeobox 1): Zeb1<tm1Yhi>/Zeb1<tm1Yhi> PMID:18436818; Zeb1<tm1Yhi>/Zeb1<+> PMID:18436818

Phenotype: increased cornea thickness
increased width of the cornea in the center plane
Identifier: MP:0011962
Synonyms: increased corneal thickness; increased tunica cornea thickness
Parent terms: is a abnormal cornea thickness
